Set: MYELOPROLIFERATIVE DISORDER, CHRONIC, WITH EOSINOPHILIA
Species: Homo sapiens
Database: Enrichr library DisGeNET
Set type: genes associated with a disease
Resource: https://www.disgenet.org

Genes (44):
ANXA5, APOE, ARR3, CASR, CCDC6, CCL2, CEACAM5, COL18A1, COMT, CSF2, CSF3, CXADR, CXADRP1, CXCL1, CXCL8, CXCR2, CXCR4, EGFR, ERBB2, FN1, HIF1A, ICAM1, ID1, IFNG, IL17A,
KIT, MIR141, NCAM1, NKX2-1, NR1I3, PDGFRB, PKM, PRKAR1A, RET, SCD, SCGB2A1, SPG7, SPP1, TKT, TNF, TP53, TRIM13, TTF1, VEGFA
